Organism: Homo sapiens
Source: Enrichr library DisGeNET
Set type: genes associated with a disease
Resource: https://www.disgenet.org

Genes (17):
- PLIN1 (perilipin 1)
- ERCC8 (ERCC excision repair 8, CSA ubiquitin ligase complex subunit)
- LMNA (lamin A/C)
- ATP6V1E1 (ATPase H+ transporting V1 subunit E1)
- SLC25A24 (solute carrier family 25 member 24)
- PTF1A (pancreas associated transcription factor 1a)
- SLC2A2 (solute carrier family 2 member 2)
- TGFB1 (transforming growth factor beta 1)
- SOX18 (SRY-box transcription factor 18)
- FH (fumarate hydratase)
- PPP1R3A (protein phosphatase 1 regulatory subunit 3A)
- BSCL2 (BSCL2 lipid droplet biogenesis associated, seipin)
- CAV1 (caveolin 1)
- RBM28 (RNA binding motif protein 28)
- ERCC6 (ERCC excision repair 6, chromatin remodeling factor)
- PPARG (peroxisome proliferator activated receptor gamma)
- FBN1 (fibrillin 1)

Set: Reduced subcutaneous adipose tissue
